Set: MAPT
Species: Homo sapiens
Database: Harmonizome dataset Pathway Commons Protein-Protein Interactions
Description: microtubule-associated protein tau. This gene encodes the microtubule-associated protein tau (MAPT) whose transcript undergoes complex, regulated alternative splicing, giving rise to several mRNA species. MAPT transcripts are differentially expressed in the nervous system, depending on stage of neuronal maturation and neuron type. MAPT gene mutations have been associated with several neurodegenerative disorders such as Alzheimer's disease, Pick's disease, frontotemporal dementia, cortico-basal degeneration and progressive supranuclear palsy. [provided by RefSeq, Jul 2008] (NCBI Entrez Gene Database, 4137)
Link: http://www.ncbi.nlm.nih.gov/gene/4137
Set type: interacting protein
Association: protein-protein associations from low-throughput or high-throughput protein-protein interaction data
Measurement: association by data aggregation

Genes (136):
- AATF (apoptosis antagonizing transcription factor)
- ABL1 (ABL proto-oncogene 1, non-receptor tyrosine kinase)
- ABL2 (ABL proto-oncogene 2, non-receptor tyrosine kinase)
- ACTB (actin beta)
- AKT1 (AKT serine/threonine kinase 1)
- APOE (apolipoprotein E)
- APP (amyloid beta precursor protein)
- ARHGEF40 (Rho guanine nucleotide exchange factor 40)
- BAG1 (BAG cochaperone 1)
- BIN1 (bridging integrator 1)
- BRSK1 (BR serine/threonine kinase 1)
- BRSK2 (BR serine/threonine kinase 2)
- CALM1 (calmodulin 1)
- CAMK2A (calcium/calmodulin dependent protein kinase II alpha)
- CAPN2 (calpain 2)
- CASP1 (caspase 1)
- CASP3 (caspase 3)
- CASP6 (caspase 6)
- CASP7 (caspase 7)
- CASP8 (caspase 8)
- CDC42 (cell division cycle 42)
- CDK1 (cyclin dependent kinase 1)
- CDK5 (cyclin dependent kinase 5)
- CHEK1 (checkpoint kinase 1)
- CHEK2 (checkpoint kinase 2)
- CSNK1A1 (casein kinase 1 alpha 1)
- CSNK1D (casein kinase 1 delta)
- CSNK2A1 (casein kinase 2 alpha 1)
- DCTN1 (dynactin subunit 1)
- DHX9 (DExH-box helicase 9)
- DYNC1I1 (dynein cytoplasmic 1 intermediate chain 1)
- DYRK1A (dual specificity tyrosine phosphorylation regulated kinase 1A)
- DYRK2 (dual specificity tyrosine phosphorylation regulated kinase 2)
- EIF2AK2 (eukaryotic translation initiation factor 2 alpha kinase 2)
- EP300 (EP300 lysine acetyltransferase)
- FKBP4 (FKBP prolyl isomerase 4)
- FMR1 (fragile X messenger ribonucleoprotein 1)
- FYN (FYN proto-oncogene, Src family tyrosine kinase)
- GSK3A (glycogen synthase kinase 3 alpha)
- GSK3B (glycogen synthase kinase 3 beta)
- HDAC6 (histone deacetylase 6)
- HNRNPU (heterogeneous nuclear ribonucleoprotein U)
- HSP90AB1 (heat shock protein 90 alpha family class B member 1)
- HSPA1B (heat shock protein family A (Hsp70) member 1B)
- HSPA4 (heat shock protein family A (Hsp70) member 4)
- HSPA8 (heat shock protein family A (Hsp70) member 8)
- INA (internexin neuronal intermediate filament protein alpha)
- IQGAP1 (IQ motif containing GTPase activating protein 1)
- LIMS1 (LIM zinc finger domain containing 1)
- LRRK2 (leucine rich repeat kinase 2)
- MAPK1 (mitogen-activated protein kinase 1)
- MAPK11 (mitogen-activated protein kinase 11)
- MAPK12 (mitogen-activated protein kinase 12)
- MAPK13 (mitogen-activated protein kinase 13)
- MAPK3 (mitogen-activated protein kinase 3)
- MAPK8 (mitogen-activated protein kinase 8)
- MAPK9 (mitogen-activated protein kinase 9)
- MARCHF7 (membrane associated ring-CH-type finger 7)
- MARK1 (microtubule affinity regulating kinase 1)
- MARK2 (microtubule affinity regulating kinase 2)
- MARK3 (microtubule affinity regulating kinase 3)
- MARK4 (microtubule affinity regulating kinase 4)
- MYC (MYC proto-oncogene, bHLH transcription factor)
- MYH1 (myosin heavy chain 1)
- NEFH (neurofilament heavy chain)
- NEFM (neurofilament medium chain)
- NRF1 (nuclear respiratory factor 1)
- NUB1 (negative regulator of ubiquitin like proteins 1)
- NUCLEOLIN (nucleolin multifunctional protein)
- OGT (O-linked N-acetylglucosamine (GlcNAc) transferase)
- P4HB (prolyl 4-hydroxylase subunit beta)
- PABPC1 (poly(A) binding protein cytoplasmic 1)
- PASK (PAS domain containing serine/threonine kinase)
- PEG10 (paternally expressed 10)
- PHKG1 (phosphorylase kinase catalytic subunit gamma 1)
- PIN1 (peptidylprolyl cis/trans isomerase, NIMA-interacting 1)
- PIN1P1 (peptidylprolyl cis/trans isomerase, NIMA-interacting 1 pseudogene 1)
- PKN1 (protein kinase N1)
- PPP2CA (protein phosphatase 2 catalytic subunit alpha)
- PPP2CB (protein phosphatase 2 catalytic subunit beta)
- PPP2R5A (protein phosphatase 2 regulatory subunit B'alpha)
- PPP5C (protein phosphatase 5 catalytic subunit)
- PRKAA1 (protein kinase AMP-activated catalytic subunit alpha 1)
- PRKACA (protein kinase cAMP-activated catalytic subunit alpha)
- PRKCA (protein kinase C alpha)
- PRKCB (protein kinase C beta)
- PRKCD (protein kinase C delta)
- PRKCE (protein kinase C epsilon)
- PRKCG (protein kinase C gamma)
- PRKCI (protein kinase C iota)
- PRKCZ (protein kinase C zeta)
- PRKN (parkin RBR E3 ubiquitin protein ligase)
- PRNP (prion protein (Kanno blood group))
- PSEN1 (presenilin 1)
- PSMC2 (proteasome 26S subunit, ATPase 2)
- PTK2B (protein tyrosine kinase 2 beta)
- PTPA (protein phosphatase 2 phosphatase activator)
- RAC1 (Rac family small GTPase 1)
- ROCK2 (Rho associated coiled-coil containing protein kinase 2)
- RPL28 (ribosomal protein L28)
- RPL6 (ribosomal protein L6)
- RPLP0 (ribosomal protein lateral stalk subunit P0)
- RPS27A (ribosomal protein S27a)
- RPS4X (ribosomal protein S4 X-linked)
- RPS6 (ribosomal protein S6)
- RPS6KA1 (ribosomal protein S6 kinase A1)
- RPS6KA3 (ribosomal protein S6 kinase A3)
- RPS6KA5 (ribosomal protein S6 kinase A5)
- RPS6KB1 (ribosomal protein S6 kinase B1)
- S100B (S100 calcium binding protein B)
- SGK1 (serum/glucocorticoid regulated kinase 1)
- SIRT1 (sirtuin 1)
- SLC1A2 (solute carrier family 1 member 2)
- SNCA (synuclein alpha)
- SPTB (spectrin beta, erythrocytic)
- SQSTM1 (sequestosome 1)
- SRC (SRC proto-oncogene, non-receptor tyrosine kinase)
- STAU1 (staufen double-stranded RNA binding protein 1)
- STUB1 (STIP1 homology and U-box containing protein 1)
- STXBP1 (syntaxin binding protein 1)
- SYK (spleen associated tyrosine kinase)
- TRAF6 (TNF receptor associated factor 6)
- TTBK1 (tau tubulin kinase 1)
- TTLL6 (tubulin tyrosine ligase like 6)
- TUBA1A (tubulin alpha 1a)
- TUBA1B (tubulin alpha 1b)
- TUBA4A (tubulin alpha 4a)
- TUBB (tubulin beta class I)
- TUBB3 (tubulin beta 3 class III)
- UBB (ubiquitin B)
- UBC (ubiquitin C)
- UBE2D2 (ubiquitin conjugating enzyme E2 D2)
- USP9Y (ubiquitin specific peptidase 9 Y-linked)
- YWHAB (tyrosine 3-monooxygenase/tryptophan 5-monooxygenase activation protein beta)
- YWHAQ (tyrosine 3-monooxygenase/tryptophan 5-monooxygenase activation protein theta)
- YWHAZ (tyrosine 3-monooxygenase/tryptophan 5-monooxygenase activation protein zeta)
